GO term: oxidoreductase activity, acting on NAD(P)H, oxygen as acceptor
Species: Nakaseomyces glabratus CBS 138
Database: Gene Ontology annotations
Description: Catalysis of an oxidation-reduction (redox) reaction in which NADH or NADPH acts as a hydrogen or electron donor and reduces an oxygen molecule.
Identifier: GO:0050664
Parent terms: is a oxidoreductase activity, acting on NAD(P)H
Aspect: molecular function
Evidence codes: IMP mutant phenotype

Genes annotated directly (1):
- NOX1: enables, IMP PMID:38248926
